Gene set: LPS510
Species: Homo sapiens
Database: Harmonizome dataset DepMap CRISPR Gene Dependency
Description: Dedifferentiated Liposarcoma cell line (Cancer Dependency Map)
Link: https://depmap.org/portal/cell_line/ACH-001804
Set type: cell line
Association: gene-cell line associations by sensitivity of cell line to gene knockdown
Measurement: relative cell proliferation

Genes (698):
TSPAN19 S100A6 RAB12 RNFT2 MOAP1 RXYLT1 BTBD18 RBM11 IL18R1 C1QA HIF3A GCNT3 ZNF778 CYGB POMT2 KCNT1 PGAM2 NPAP1 ENTPD5 NPNT HAL SLC25A4 APPL1 OR56A3 TRPC1
TRH NOD2 TBXT LRRN4CL LYZL4 IRGC SEC61A2 CAPN5 MSR1 CXCL6 RAB11B PARP9 SLC25A34 ROM1 MYL5 UBXN10 FCAMR DNPH1 HERC6 ZFP42 ENPP6 NEFH SLC6A7 C10orf62 NAV3
SIRT5 SEC23A MAN2C1 RNF14 EPHX1 SMCO4 SHISA9 GREB1 SDS CIMIP5 UBXN2B NFIX PRDM9 SLC4A11 GPR180 MBD1 FAS HOXD3 ACP4 C20orf141 PCDHGB1 SRGAP3 TUBB6 SLC1A7 GLI3
ERICH6B DPP10 COL4A2 POU6F1 CA5B TRPC3 ADARB1 ZDHHC16 CYP39A1 DPP4 EIF2AK2 EVA1A CXCL3 TESK2 RASSF9 GSX1 CFB CLN8 LRCH2 STOX2 CDCA7 SPARC TTC39A OSTM1 LHFPL4
STAM2 CYREN GPR17 TMEM71 LAMP2 CALD1 SGPL1 SLC25A29 MLH3 TMEM270 LRP11 DDX43 AOPEP ATF7IP2 GPR155 TMED6 SLC13A5 UPP1 FOXN4 KCNJ5 TF CEMIP2 ERGIC3 TLDC2 NANOGNB
WDR38 SOX15 IFNGR2 PHLDA1 NAALADL2 KIF12 HAT1 TRAF3IP2 CD38 OR56A1 ZNF563 CTDSP1 S100A12 PMS2 TAC3 LRP6 UNC119B MSANTD3 TAC4 CREB1 TMEM35A TCF7 MBOAT4 LRP4 ATP6V1C2
FKTN CNOT12 MGRN1 GLB1L2 CD74 KIR3DL2 LDHAL6B UBL4A PKDCC ZBED6 GRTP1 PSMB9 LTF NIM1K SMLR1 PFKFB4 HTR3E LYPD5 CLEC11A COL18A1 TUBB2B MCF2L ABCC3 DERL1 ZNF766
H1-1 WWP1 FGG CCDC102A TWIST2 MLF1 C6 IMPA2 ASB15 HAO2 TNFRSF1A NUP62CL AGO1 FOXF2 RLN3 TEDDM1 MOB3B CLK4 SPRED3 TRANK1 LILRA5 RRM2B TCERG1L RBPMS2 SPHK1
LRRC43 TEX29 ITPRIPL2 GPLD1 C2orf66 MMP25 TAS2R4 SLC52A2 ZNF616 GJA5 MAGEA12 TMC2 DDRGK1 CCDC85A PLA2G2E KIAA0319L TSEN15 PARP10 TCHP STK35 OR2L5 RNF114 KRTAP29-1 TCFL5 FBXO16
SNX30 PAPPA2 EPN2 BEND6 PPP1R15A OC90 TRPM1 C10orf120 HOXC9 SCAMP5 ZCCHC24 TMEM223 TIMP4 MBL2 SCYL3 ALPK2 MOG OR5J2 SEL1L FBN2 NPFFR1 NXNL1 SH3RF2 LCE3A CLDN7
APEX2 IL5 CHLSN NINJ2 COMMD3 RCOR2 TSPAN9 ZIC3 FLOT1 DUSP21 BLOC1S5 MAP1S PPP1R17 IP6K3 AGO3 OR10K2 CALCA TAX1BP1 ZHX2 DEDD FGF11 FAM110A NECTIN3 NPR3 ARMH2
NCK1 BCAR3 C9orf152 LCK ERLIN1 FBXO46 CDC42BPA CADM4 FOXQ1 ACKR2 COL9A1 UNC80 UBE2V2 MARCKS CENPB TMEM171 SLC16A5 SLC26A4 WASHC3 CPM VEGFD RCCD1 CGN DAB2 ASB11
DISP1 OR4F15 LILRA4 TENM1 FOXP1 MOK ZBED2 HOXD11 FGFR1 SMTNL2 SPP1 ERICH3 CD72 CNTNAP3 CYP7A1 PDHA2 LAYN ASB12 DRC2 NLN CYSRT1 PPM1E PPP1R21 GPAM NEURL4
EDAR CASS4 IGFBP7 CTSW ZNF682 HOXD13 FAM167B RPUSD1 PILRB SLC10A2 ADAMTS17 SP2 P3H1 SLC4A1 TACR2 GLT8D2 SENP2 SURF4 NWD1 APLP2 ACY1 MOSPD2 PIAS3 LCE2D SV2C
ACSM2A PPBP SIGLEC1 SLC36A3 ZNF439 VPS26C MICA P2RX3 USP45 ZNF568 ACSM5 ASAP3 C8orf82 PRM1 KCNN2 AGBL1 PDE4B IGFBP1 FGB CDK5RAP3 ADRA1A B3GALT6 TRIM24 LTBP3 BPIFA3
MAIP1 FBP2 SOCS7 TRAPPC2L GPC1 ATP2B3 ZNF551 LRRCC1 NTNG2 ALPL STX6 ENGASE GABRR2 ERVFRD-1 ALOX12 TSPAN1 PARP6 TMEM65 TMPPE ZNF430 ANGPT1 ZNF658 SORBS3 LAD1 SEC14L5
CAMK2G SLCO2B1 GPBP1L1 SELP IL11RA DPPA2 TET2 ANK1 SHC1 CALU DMRT2 WDTC1 PNPLA6 SP140 KRTAP9-8 ADPRM ODR4 MAGEC3 ZSWIM3 IFNA1 RHEX TMEM144 RERGL ASAP2 ZNF440
THOP1 PAQR7 GRAMD4 NEIL3 STX10 LEPR LY6H ST8SIA6 DNAJC14 PDGFA MAGI2 CXCR1 RSPO2 ZFP28 AIDA SPINK5 CST4 TREM1 HRCT1 RAB31 RNF10 ARMCX4 MSGN1 SSBP4 GGT6
HERC2 GLP2R GCM1 XCL2 LINS1 CCNL2 PAXX B4GALNT4 ANKRD37 SAP30L DMRT1 SOD3 OR1L1 MAGEA4 ADGRE5 PCDHGC3 DCAF15 TNFRSF12A CCDC170 WASHC5 SETD5 ZIC1 NRARP GBGT1 NECAP1
IGSF21 NRG4 NRIP3 SERTAD1 KIF20B ACE2 PAK5 ST8SIA2 RAPGEF1 PKD2L1 DNM1 C11orf86 DACT1 PLAAT4 ZIC4 SPICE1 PRRT3 GALNT11 OR6F1 GALR3 APC2 SLAIN2 EID1 TTR PXMP2
MBNL2 EXOC3L4 AK3 ZNF565 S100A13 GPRASP1 LRIG2 MAST3 TMCO5A DDX50 CDH16 KCNJ16 ZKSCAN3 C4orf33 PTK6 KANSL1L YJEFN3 RTN3 RFC1 TRPV5 ATL3 NTSR2 RAB23 ASPRV1 ZNF479
SPATS2 ZIM2 SIRAL2 MSX1 SPOCK3 CCDC88A PADI2 COL8A1 GYS2 PAQR5 TPM4 MMP21 EFR3B PRSS23 PCDHA11 GH2 RANBP3 GIMAP6 NEIL1 FGD3 UGT2A3 CELA3B TAS2R60 MANSC1 CLIP3
DRC5 ERCC5 PRDX4 CBX5 MAFF NOTCH1 UFSP2 PIEZO1 PTRH2 TRPC6 SEPTIN9 TPH2 RAP1GAP PRIMPOL PRR30 SLC4A5 GPR52 ESYT2 MYH6 PROCA1 GDF15 HABP2 BAIAP2L2 GNGT1 PMP2
KERA SERTAD2 TREML1 COTL1 PRMT9 VIM NRSN1 KLHL4 OR10A7 GOLGA2 DGKQ FCRL5 IL5RA S100G RIT2 ZNF600 TENM3 NFKBIE DYM CASR PDZRN3 NPAS2 MTMR14 AIP PCDH12
STOML3 PODN RDH16 OR1L3 KHDRBS3 SPATA2 TCL1B OR5B17 IQSEC1 SGPP1 PHLPP1 CSNK1A1L KRTAP26-1 ZNRF1 CMKLR2 SEC11A PNPLA5 SLC4A1AP BNIP3L ZNF92 SH3TC1 TMEM74B KHDC1 ZDBF2 LRRC57
TRIM17 ZC3H10 SLC8A1 SLC25A28 DOCK10 APOE ZNF226 FCHSD2 ALX3 LRGUK CASD1 ULK1 KANK2 KBTBD12 PCSK1 TMEM267 ZCCHC17 ZBTB22 CD180 ZNF697 PARP1 HECTD1 NOD1 RECK NENF
GABBR2 MOXD1 RAB37 MCTP1 HBD ZBTB7A ZBTB7C FAM163A HUS1B CLRN2 IGSF22 NOL3 PYCR3 SECISBP2L TNIP1 GORASP1 FABP6 EHBP1 PODXL2 QRICH2 CTBP2 GUCY1A1 JAZF1 IL15RA NPY2R
GREM2 CEBPB NOTCH4 CDH1 PPP1R3F SEC62 SLC8A3 HDAC1 SCN10A ZNF337 FAM3A SCCPDH MUSK RAX OR1Q1 IHO1 FANK1 PAFAH1B3 CALHM6 FN3K HEATR3 PDE8B POF1B
